Organism: Homo sapiens
Source: DisGeNET, curated associations
Class: Disease or Syndrome

Associated genes (12):
- CYP2D6 (cytochrome P450 family 2 subfamily D member 6 (gene/pseudogene)): score 0.30; CTD; 1 papers
- DRD2 (dopamine receptor D2): score 0.30; CTD; 5 papers
- DRD3 (dopamine receptor D3): score 0.30; CTD; 1 papers
- HTR2A (5-hydroxytryptamine receptor 2A): score 0.30; CTD; 1 papers
- PDGFB (platelet derived growth factor subunit B): score 0.30; CTD; 1 papers
- PDGFRB (platelet derived growth factor receptor beta): score 0.30; CTD; 1 papers
- PRL (prolactin): score 0.30; CTD; 1 papers
- SLC20A2 (solute carrier family 20 member 2): score 0.30; CTD; 1 papers
- PDE8B (phosphodiesterase 8B): score 0.30; CTD; 1 papers
- XPR1 (xenotropic and polytropic retrovirus receptor 1): score 0.30; CTD; 1 papers
- MICU1 (mitochondrial calcium uptake 1): score 0.30; CTD; 1 papers
- SLC19A3 (solute carrier family 19 member 3): score 0.30; CTD; 1 papers

Disease: Lenticulostriate Disorders
UMLS: C0750951
